spondyloepimetaphyseal dysplasia with tracheal stenosis and ectodermal dysplasia
Danio rerio, Alliance of Genome Resources disease annotations

A spondyloepimetaphyseal dysplasia characterized by short stature, a general delay in bone maturation and epiphyseal ossification, and features suggestive of ectodermal dysplasia, including conical teeth and/or early tooth decay and sparse hair, that has material basis in homozygous or compound heterozygous mutation in the MIMS1 gene on chromosome 18p11.

Identifier: DOID:0070824
Synonyms: SEMDTSED
Parent terms: is a autosomal recessive disease; is a spondyloepimetaphyseal dysplasia; is a ectodermal dysplasia; is a tracheal stenosis
Evidence codes: IEA electronic annotation

Associated genes (2):
- mims1b (mitochondrial inner membrane structural 1b): implicated via orthology, IEA based on MIMS1 (Hsa)
- mims1a (mitochondrial inner membrane structural 1a): implicated via orthology, IEA based on MIMS1 (Hsa)
